sequence-specific mRNA binding
Sus scrofa, Gene Ontology annotations

Binding to messenger RNA (mRNA) of a specific nucleotide composition or a specific sequence motif.

Identifier: GO:1990825
Parent terms: is a mRNA binding
Child terms with annotated genes: mRNA base-pairing post-transcriptional repressor activity (1)
Aspect: molecular function
Evidence codes: IBA biological aspect of ancestor; IEA electronic annotation

Genes annotated directly (2):
- SHFL (shiftless antiviral inhibitor of ribosomal frameshifting): enables, IBA; IEA
- ETF1 (eukaryotic translation termination factor 1): enables, IBA; IEA

Genes annotated directly: enables, IEA (7):
- DHX9 (DExH-box helicase 9)
- NOVA1 (NOVA alternative splicing regulator 1)
- LARP6 (La ribonucleoprotein 6, translational regulator)
- SSB (small RNA binding exonuclease protection factor La)
- FMR1 (Fragile X messenger ribonucleoprotein 1)
- TYMS (thymidylate synthetase)
- NOVA2 (NOVA alternative splicing regulator 2)

Further genes annotated to more specific terms (1):
MIR181A-1
